Organism: Homo sapiens
Source: Human Phenotype Ontology gene annotations

Genes with this phenotype in their diseases (10):
- CEP57 (centrosomal protein 57): Mosaic variegated aneuploidy syndrome (ORPHA:1052, occasional)
- TRIP13 (thyroid hormone receptor interactor 13): Mosaic variegated aneuploidy syndrome (ORPHA:1052, occasional)
- BUB3 (BUB3 mitotic checkpoint protein): Mosaic variegated aneuploidy syndrome (ORPHA:1052, occasional)
- COL4A5 (collagen type IV alpha 5 chain): X-linked Alport syndrome-diffuse leiomyomatosis (ORPHA:1018, occasional)
- NAB2 (NGFI-A binding protein 2): Solitary fibrous tumor (ORPHA:2126, very rare)
- FH (fumarate hydratase): Hereditary leiomyomatosis and renal cell cancer (ORPHA:523, occasional)
- STAT6 (signal transducer and activator of transcription 6): Solitary fibrous tumor (ORPHA:2126, very rare)
- COL4A6 (collagen type IV alpha 6 chain): X-linked Alport syndrome-diffuse leiomyomatosis (ORPHA:1018, occasional)
- BUB1 (BUB1 mitotic checkpoint serine/threonine kinase): Mosaic variegated aneuploidy syndrome (ORPHA:1052, occasional)
- BUB1B (BUB1 mitotic checkpoint serine/threonine kinase B): Mosaic variegated aneuploidy syndrome (ORPHA:1052, occasional)

Phenotype: Vaginal neoplasm
A tumor (abnormal growth of tissue) of the vagina.
Identifier: HP:0100650
Synonyms: Vaginal tumor; Vaginal tumour
Parent terms: is a Abnormal vagina morphology; is a Female reproductive system neoplasm
